Organism: Homo sapiens
Source: miEAA, miRPathDB GO Cellular component mature

microRNAs (7):
- hsa-miR-187-5p
- hsa-miR-2110
- hsa-miR-324-3p
- hsa-miR-335-3p
- hsa-miR-5692a
- hsa-miR-6810-5p
- hsa-miR-95-3p

microRNA set: intrinsic component of endoplasmic reticulum membrane
